Relations of Homo sapiens MKRN3 in MSigDB transcription factor motif sets, through Pathway Commons

MKRN3 has its expression controlled by CBFA2T2; CBFA2T3; ETS1; FOXF2; GABPA; GABPB2; LEF1; MAX; MYC; RUNX1; TCF3.